# ZBED3 (zinc finger BED-type containing 3)

Organism: Homo sapiens
Source: ChEA3, Enrichr query co-occurrence library
Content: the 300 genes that most often appear with the factor in gene lists submitted for enrichment analysis

Co-occurring genes (298):
LRIG1, NCOA3, AURKB, PXDN, BHLHE40, DDR2, HOOK2, FANCA, EGR1, TXNIP, HHAT, ITM2C, FADS1, PSAT1, SOX4, PTP4A3, PRKCSH, MYC, VEGFA, CDKN1A, DDIT4, CELSR1, VSIG2, JUN, FOS,
DUSP12, PDPK1, ARID5B, GDF15, SLC7A5, SLC7A11, IRS2, POLR1B, SOCS2, NFIB, DUSP6, VCAN, RGS2, PSMA7, SESN3, DTL, SGK1, ASNS, ATF3, DLEC1, SLC1A4, ZFP36L1, EPRS1, NFIA, CCN1,
ID3, PCDHB16, KLF4, CDK6, CHEK2, ID2, SMIM29, CTDSP2, PMEPA1, MLF2, TPM1, THBS1, IGF1R, PLPP3, PLPPR3, PHGDH, HOOK1, ZFHX3, CCND2, SLC1A5, DPYSL2, PIK3R1, TCF7L2, NIBAN1, PIGU,
LPP, ARL4C, MAFB, POLR1G, MARCKS, FLNB, NFIC, H1-0, TRAF3, EPAS1, TRIB3, VAV3, DNPEP, SERPINE2, HMOX1, ID1, NAV2, RPS6KA2, PCK2, TSC22D1, UBE2T, ASS1, FGFR1, STC2, VLDLR,
IGFBP5, DDOST, IFIT2, ADM, MTUS1, FOSL2, NFIX, SOX9, FN1, NDRG1, FKBP5, CCND1, ENC1, CCN2, SLC7A1, SESN2, DHRS3, GARS1, MKI67, NFIL3, CDKN3, PBX1, CD44, SLC6A9, BTG2,
ETS1, PDE4B, GATD3, IGFBP4, NUPR1, HMGB2, SATB1, CDCA7, TRIB1, MXI1, EMP1, SORL1, DUSP5, ABLIM1, SERPINB8, CEBPB, DUSP4, RBBP8, PRNP, AKAP12, PLK2, CHAC1, ABCA1, HIP1, PHLDA1,
KLF9, SMAD3, CCNB1, NRIP1, CXCL10, TIMP3, SELENOP, NEDD4L, RRM2, UHRF1, TIMP2, KLHL24, ETV5, TGFB2, KLF10, ALCAM, SLC43A2, SOCS3, VIM, ERRFI1, RNF144A, SH3PXD2A, MRTFA, RAD51, FOXO1,
CREB5, ZBTB20, GADD45B, CXXC5, EPHX1, LPAR1, TGFBR3, IL6ST, ADAMTS1, IER3, JUNB, MAP1B, SLC38A1, TOP2A, TRIP13, HBEGF, SMAD7, BCL2, CDC25B, CEBPD, MELTF, PKN1, CDKN1C, PPP1R15A, APOE,
FADS2, NREP, NAV1, CACNA1A, ZFP36L2, ZMAT3, ARRDC3, SLC38A2, PMAIP1, PFKFB3, FZD9, TINAGL1, IGFBP3, SDC4, EFNB2, TGIF1, SLC25A21, EFNA2, TSC22D3, RHOB, ST6GAL1, IFIT3, COLEC11, RGS16, NBEA,
MTHFD2, SERPINH1, BRCA1, CYP1B1, RACGAP1, TRPS1, CXCR4, SERTAD4, POPDC1, UNC5B, CITED2, BTG1, TNS3, PDCD4, TIPARP, UGCG, EGR2, SPRY2, DUSP10, MEST, FYN, NEDD9, LMNB1, BAMBI, NR4A2,
JAG1, EPS8, TK1, JDP2, FBXO32, MYLK, ITGA6, ZNF462, GRB10, MIS18BP1, CCNG2, BRCA2, GAS6, PGF, LONP1, SPRY4, RHOU, ATXN1, FSCN1, COL4A1, BCL11A, GADD45G, FEN1, EPHA4, MCM3,
LAMC1, PRIM1, IRF1, PXMP2, FSTL1, SLC40A1, MCL1, RCAN1, PTPRS, ELOVL6, ATP6V0E2, AMOTL2, NR2F1, LIMA1, RETREG1, FEM1C, SORT1, SLC16A1, STMN1, LAMB1, AHNAK, MCM6, SGK3
